Organism: Homo sapiens
Source: miEAA, GO Annotations indirect mature

microRNAs (18):
hsa-miR-4731-5p hsa-miR-6721-5p hsa-miR-4433a-3p hsa-miR-3178 hsa-miR-4487 hsa-miR-1289 hsa-miR-3180-3p hsa-miR-3196 hsa-miR-6775-5p hsa-miR-3180 hsa-miR-4442 hsa-miR-16-5p hsa-miR-5090 hsa-miR-6727-5p hsa-miR-486-3p hsa-miR-4722-5p hsa-miR-6816-5p hsa-miR-4508

microRNA set: negative regulation of ovarian follicle development (GO:2000355)
